Spinocerebellar Ataxia 10
Homo sapiens, DisGeNET, all sources

UMLS: C1963674
Class: Disease or Syndrome

Score 0.3 or more (1):
- ATXN10 (ataxin 10)

Score below 0.1, mostly text-mined (8):
FXN, ATXN3, ANO10, LY6E, ATXN2, TK2, CACNG2, BEAN1
